Gene list: Abnormal Thymus Lobule Morphology MP:0002367
Species: Mus musculus
Database: Enrichr library MGI Mammalian Phenotype Level 4 2024
Set type: genes associated with a phenotype
Resource: http://www.informatics.jax.org/

Genes (9):
- Pcsk5 (proprotein convertase subtilisin/kexin type 5)
- Hivep2 (human immunodeficiency virus type I enhancer binding protein 2)
- Ikzf1 (IKAROS family zinc finger 1)
- Pax3 (paired box 3)
- Sgpl1 (sphingosine phosphate lyase 1)
- Ctsl (cathepsin L)
- Prkdc (protein kinase, DNA activated, catalytic polypeptide)
- Runx1 (runt related transcription factor 1)
- Nckap1l (NCK associated protein 1 like)
